peroxisomal morphology: absent
Saccharomyces cerevisiae S288C, Saccharomyces Genome Database phenotype annotations

The size, shape, or appearance of the peroxisomes.

Genes whose perturbation gives this phenotype (14):
- PEX1 (AAA family ATPase peroxin 1): reduction of function, classical genetics, no detectable peroxisomes PMID:2568633
- PEX10 (ubiquitin-protein ligase peroxin 10): reduction of function, classical genetics, no detectable peroxisomes PMID:1356111
- PEX12 (ubiquitin-protein ligase peroxin 12): null, classical genetics, no detectable peroxisomes; peroxisomal membrane structures are maintained PMID:11370741
- PEX13 (peroxin PEX13): reduction of function, classical genetics, no detectable peroxisomes PMID:7507454
- PEX14 (Pex14p): null, classical genetics, null mutant cells lack peroxisomes PMID:9312008
- PEX15 (Pex15p): reduction of function, classical genetics, no detectable peroxisomes PMID:7507454
- PEX19 (Pex19p): null, classical genetics, no detectable peroxisomes PMID:10637226
- PEX2 (ubiquitin-protein ligase peroxin 2): reduction of function, classical genetics, no detectable peroxisomes PMID:1356111
- PEX3 (Pex3p): null, classical genetics, no detectable peroxisomes PMID:10637226; reduction of function, classical genetics, no detectable peroxisomes; abnormal proliferated membrane structure associated with the ER PMID:1356111
- PEX4 (E2 ubiquitin-protein ligase peroxin 4): reduction of function, classical genetics, no detectable peroxisomes PMID:2568633
- PEX5 (Pex5p): reduction of function, classical genetics, no detectable peroxisomes; abnormal reticulum-like membrane structures with limited matrix between t PMID:1356111
- PEX6 (AAA family ATPase peroxin 6): reduction of function, classical genetics, no detectable peroxisomes PMID:1356111
- PEX8 (Pex8p): null, classical genetics, cells shifted to oleic acid, lack morphologically recognizable peroxisomes PMID:10652355; reduction of function, classical genetics, no detectable peroxisomes PMID:1356111
- SEC20 (Sec20p): repressible, classical genetics PMID:19346454
